intermediate cell of bladder urothelium, urinary bladder
Homo sapiens, Human Reference Atlas ASCT+B tables

Located in: urinary bladder urothelium
Organ: urinary bladder

Gene markers (3):
KRT13, TP63, AKR1C1
